Organism: Homo sapiens
Source: Enrichr library GeDiPNet 2023
Set type: genes associated with a disease
Resource: http://gedipnet.bicnirrh.res.in/

Genes (9):
ABCA12, ALOX12B, ALOXE3, CYP4F22, LIPN, NIPAL4, SDR9C7, SULT2B1, TGM1

Gene list: Lamellar Ichthyosis
